# DACH1

Organism: Homo sapiens
Source: miEAA, miRTarBase mature

microRNAs (2):
hsa-miR-217-5p, hsa-miR-335-5p
